# abolished protein-protein interaction (part 1 of 2)

Organism: Schizosaccharomyces pombe
Source: PomBase single-locus phenotype annotations

A molecular function phenotype in which the binding of one protein to another does not occur. The relevant proteins may include the one encoded by the mutated gene, or may both be encoded by different genes.

Genes whose perturbation gives this phenotype (285):
- acl1: acl1delta (deletion, Western blot assay) PMID:30355493
- alp7: alp7delta(461-467) (partial_amino_acid_deletion, Not assayed or wild type, Other) PMID:25057016; alp7-N(1-218) (partial_amino_acid_deletion, Not assayed or wild type, reporter gene assay) PMID:14742702; alp7-L461A (amino_acid_mutation, Not assayed or wild type, microscopy) PMID:19696784; 1 more
- ams2: ams2-C1 (partial_amino_acid_deletion, Not assayed or wild type, Chromatin immunoprecipitation experiment) PMID:27901072
- ank1: ank1-R17E (amino_acid_mutation, Not assayed or wild type, Co-immunoprecipitation experiment) PMID:37531259
- any1: any1-PFPY/4A (amino_acid_mutation, Not assayed or wild type, Western blot assay) PMID:24876389
- apc15: apc15delta (deletion, Co-immunoprecipitation experiment) PMID:28366743
- arp2 (ARP2/3 actin-organizing complex actin-related protein subunit Arp2): arp2-E316K (amino_acid_mutation, Not assayed or wild type, cell growth assay) PMID:10588653
- art1: art1deltaC(1-428) (partial_amino_acid_deletion, Not assayed or wild type, Other) PMID:25473118
- ase1: ase1-640-731 (partial_amino_acid_deletion, Not assayed or wild type, Epitope-tagged protein immunolocalization experiment data) PMID:19686686; ase1-1-415 (partial_amino_acid_deletion, Not assayed or wild type, Epitope-tagged protein immunolocalization experiment data) PMID:19686686; ase1-deltaC67 (partial_amino_acid_deletion, Not assayed or wild type, Other) PMID:18061564
- atg1: atg1(312-592) (partial_amino_acid_deletion, Not assayed or wild type, Other) PMID:32909946; atg1(1-592) (partial_amino_acid_deletion, Not assayed or wild type, Other) PMID:32909946; atg1(1-311) (partial_amino_acid_deletion, Not assayed or wild type, Other) PMID:32909946
- atg11: atg11-delta546-583 (partial_amino_acid_deletion, Not assayed or wild type, Co-immunoprecipitation experiment) PMID:32909946; atg11(522-544)Y527A (amino_acid_deletion_and_mutation, Not assayed or wild type, microscopy) PMID:32909946; atg11(522-552) (partial_amino_acid_deletion, Not assayed or wild type, Other) PMID:32909946; 4 more
- atg13: atg13(476-545) (partial_amino_acid_deletion, Not assayed or wild type, Co-immunoprecipitation experiment) PMID:28976798
- atg38 (protein Atg38): atg38-F178A,V181A (amino_acid_mutation, Not assayed or wild type, Other) PMID:34499173; atg38-V181A (amino_acid_mutation, Not assayed or wild type, Other) PMID:34499173; atg38delta153-160 (partial_amino_acid_deletion, Not assayed or wild type, Other) PMID:34499173; 1 more
- atg43: atg43-deltaN40 (partial_amino_acid_deletion, Not assayed or wild type, Western blot assay) PMID:33138913
- bag101 (BAG family molecular chaperone regulator Bag101): bag101-UBL (partial_amino_acid_deletion, Not assayed or wild type, Western blot assay) PMID:27966061; bag101-BAG (partial_amino_acid_deletion, Not assayed or wild type, Western blot assay) PMID:27966061
- bag102: bag102-BAG (partial_amino_acid_deletion, Not assayed or wild type, Western blot assay) PMID:27966061; bag102-UBL (partial_amino_acid_deletion, Not assayed or wild type, Western blot assay) PMID:27966061
- bir1: bir1-N-5a (amino_acid_mutation, Not assayed or wild type, reporter gene assay) PMID:20739936; bir1-N-5D (amino_acid_mutation, Not assayed or wild type, reporter gene assay) PMID:20739936
- bqt4: bqt4-C369-425 (partial_amino_acid_deletion, Not assayed or wild type, microscopy) PMID:37694715; bqt4-deltaN (partial_amino_acid_deletion, Not assayed or wild type, Other) PMID:19948484
- brc1: brc1-T643A (amino_acid_mutation, Not assayed or wild type, gel electrophoresis) PMID:20094029
- bub1: bub1delta (deletion, Co-immunoprecipitation experiment) PMID:28366743; TetR-bub1-TPR (fusion_or_chimera, Not assayed or wild type, Co-immunoprecipitation experiment) PMID:31257143
- bun62 (WD repeat-containing protein): bun62delta (deletion, Western blot assay) PMID:20838651
- byr2: byr2-FBR (amino_acid_mutation, Not assayed or wild type, Other) PMID:9315645; byr2-S87A,T94A,S136A,S402A,S650A,S654A (amino_acid_mutation, Ectopic, Co-immunoprecipitation experiment) PMID:38913087; byr2-d4 (partial_amino_acid_deletion, Ectopic, Co-immunoprecipitation experiment) PMID:38913087; 20 more
- cap1: cap1-CT (partial_amino_acid_deletion, Not assayed or wild type, Western blot assay) PMID:26542710; cap1-167-238 (partial_amino_acid_deletion, Not assayed or wild type, Western blot assay) PMID:26542710; cap1-1-69 (partial_amino_acid_deletion, Not assayed or wild type, Western blot assay) PMID:26542710; 1 more
- ccp1 (CENP-A histone disassembly chaperone Ccp1): ccp1-4A (amino_acid_mutation, Not assayed or wild type, cell growth assay) PMID:27666591
- ccq1: ccq1-F157A,K174E (amino_acid_mutation, Not assayed or wild type, Co-immunoprecipitation experiment) PMID:26365187; ccq1-T93A,F157A,K174E (amino_acid_mutation, Not assayed or wild type, gel electrophoresis) PMID:27253066; ccq1-L151R (amino_acid_mutation, Not assayed or wild type, Co-immunoprecipitation experiment) PMID:26365187; 2 more
- cdc1: cdc1-E9 (amino_acid_insertion, Not assayed or wild type, reporter gene assay) PMID:19686603; cdc1-J17 (partial_amino_acid_deletion, Not assayed or wild type, reporter gene assay) PMID:19686603; cdc1-E2 (other, Not assayed or wild type, reporter gene assay) PMID:19686603; 23 more
- cdc10: cdc10-S196A (amino_acid_mutation, Not assayed or wild type, Co-immunoprecipitation experiment) PMID:9201720
- cdc11: cdc11-123 (amino_acid_mutation, Not assayed or wild type, microscopy) PMID:11676915
- cdc12: cdc12-P31A (amino_acid_mutation, Not assayed or wild type, Western blot assay) PMID:25688133; cdc12-delta24-36 (partial_amino_acid_deletion, Not assayed or wild type, Western blot assay) PMID:25688133; cdc12-6D (amino_acid_mutation, Not assayed or wild type, microscopy) PMID:29343550
- cdc13: cdc13-117 (amino_acid_mutation, Not assayed or wild type, Western blot assay) PMID:2569363
- cdc15: cdc15-K163E (amino_acid_mutation, Not assayed or wild type, Other) PMID:26702831; cdc15-tip4A (amino_acid_mutation, Not assayed or wild type, Other) PMID:26702831; cdc15-E30K,E152K (amino_acid_mutation, Not assayed or wild type, Other) PMID:26702831; 3 more
- cdc18: cdc18-267-430 (partial_amino_acid_deletion, Not assayed or wild type, Enzyme assay data) PMID:9177184; cdc18delta183 (partial_amino_acid_deletion, Not assayed or wild type, Enzyme assay data) PMID:9177184; cdc18delta138 (partial_amino_acid_deletion, Not assayed or wild type, Enzyme assay data) PMID:9177184; 8 more
- cdc2: cdc2-56 (amino_acid_mutation, Not assayed or wild type, Western blot assay) PMID:3322810
- cdc20: cdc20-ct1 (amino_acid_mutation, Not assayed or wild type, reporter gene assay) PMID:22718908; cdc20-AID (fusion_or_chimera, Knockdown, Western blot assay) PMID:22718908
- cdc23: cdc23-ND3 (partial_amino_acid_deletion, Not assayed or wild type, Western blot assay) PMID:12604790; cdc23-161-593 (partial_amino_acid_deletion, Not assayed or wild type, reporter gene assay) PMID:21945095; cdc23-ND4 (partial_amino_acid_deletion, Not assayed or wild type, Western blot assay) PMID:14766746; 2 more
- cdc24: cdc24(335-501) (partial_amino_acid_deletion, Not assayed or wild type, Western blot assay) PMID:9891039; cdc24-ts (amino_acid_mutation, Not assayed or wild type, Western blot assay) PMID:27729451
- cdc25: cdc25-9A (amino_acid_mutation, Not assayed or wild type, Western blot assay) PMID:10523629
- cdc27: cdc27(160-273) (partial_amino_acid_deletion, Overexpression, gel electrophoresis) PMID:10698951; cdc27(273-362) (partial_amino_acid_deletion, Overexpression, gel electrophoresis) PMID:10698951; cdc27-D1 (partial_amino_acid_deletion, Not assayed or wild type, reporter gene assay) PMID:15579205; 22 more
- cdc4: cdc4-ND (partial_amino_acid_deletion, Not assayed or wild type, reporter gene assay) PMID:11087749; cdc4-8 (amino_acid_mutation, Not assayed or wild type, reporter gene assay) PMID:11087749; cdc4-8 (amino_acid_mutation, Not assayed or wild type, microscopy) PMID:21422229; 2 more
- cdc42 (Rho family GTPase Cdc42): cdc42-T17N (amino_acid_mutation, Not assayed or wild type, reporter gene assay) PMID:9660817; cdc42-T17N (amino_acid_mutation, Not assayed or wild type, Other) PMID:7597098; cdc42-T35A (amino_acid_mutation, Not assayed or wild type, Western blot assay) PMID:8846783; 1 more
- cdc45: sna41-goa1 (unknown, Not assayed or wild type, Western blot assay) PMID:11344166
- cdc6: cdc6-C1043A (amino_acid_mutation, Not assayed or wild type, reporter gene assay) PMID:15173383; cdc6-C1058S (amino_acid_mutation, Not assayed or wild type, reporter gene assay) PMID:15173383; cdc6-C1040A (amino_acid_mutation, Not assayed or wild type, reporter gene assay) PMID:15173383; 2 more
- cdk9: cdk9deltaC (partial_amino_acid_deletion, Not assayed or wild type, Western blot assay) PMID:22508988
- cdr1: nim1(1-291) (partial_amino_acid_deletion, Not assayed or wild type, Other) PMID:9135149
- cdr2: cdr2-C(591-747),F704Q,F705Q (amino_acid_deletion_and_mutation, Not assayed or wild type, microscopy) PMID:24982431; cdr2-E177A (amino_acid_mutation, Not assayed or wild type, reporter gene assay) PMID:29514920
- cds1: FKBP-cds1-cat-D312E (fusion_or_chimera, Not assayed or wild type, Western blot assay) PMID:16618806; cds1-H81A (amino_acid_mutation, Not assayed or wild type, reporter gene assay) PMID:15173168; cds1-FHA (amino_acid_mutation, Not assayed or wild type, reporter gene assay) PMID:14585996; 2 more
- cdt2: cdt2-N (partial_amino_acid_deletion, Not assayed or wild type, western blot used in manual assertion) PMID:16252005
- ceg1: ceg1-1-250 (partial_amino_acid_deletion, Not assayed or wild type, reporter gene assay) PMID:11893740; ceg1-1-300 (partial_amino_acid_deletion, Not assayed or wild type, reporter gene assay) PMID:11893740; ceg1-261-402 (partial_amino_acid_deletion, Not assayed or wild type, reporter gene assay) PMID:11893740; 3 more
- chp2: chp2-I370E (amino_acid_mutation, Not assayed or wild type, Electrophoretic mobility shift assay data) PMID:18809570
- clg1: clg1(1-197) (partial_amino_acid_deletion, Not assayed or wild type, Other) PMID:23874875
- clp1: clp1-6A-b (amino_acid_mutation, Not assayed or wild type, Co-immunoprecipitation experiment) PMID:18951025; clp1-C286S (amino_acid_mutation, Not assayed or wild type, microscopy) PMID:28178520; clp1-6D (amino_acid_mutation, Not assayed or wild type, Co-immunoprecipitation experiment) PMID:18951025
- clr4: clr4-W31G (amino_acid_mutation, Not assayed or wild type, Western blot assay) PMID:27648579; clr4delta (deletion, Other) PMID:15607976; clr4delta (deletion, Co-immunoprecipitation experiment) PMID:15607976
- cmk1: cmk1-delta320 (partial_amino_acid_deletion, Not assayed or wild type, gel electrophoresis) PMID:10617667
- cnp20: cnp20-D55 (partial_amino_acid_deletion, Not assayed or wild type, reporter gene assay) PMID:34810257
- cnp3: cnp3(1-338) (partial_amino_acid_deletion, Not assayed or wild type, Other) PMID:19758558; cnp3(338-643) (partial_amino_acid_deletion, Not assayed or wild type, Other) PMID:19758558
- cpc2: cpc2-RKD (amino_acid_mutation, Not assayed or wild type, reporter gene assay) PMID:10805744
- crb2: crb2(233-607) (partial_amino_acid_deletion, Not assayed or wild type, Western blot assay) PMID:14739927; crb2-R616E (amino_acid_mutation, Not assayed or wild type, Western blot assay) PMID:18676809; crb2-V184K (amino_acid_mutation, Not assayed or wild type, Other) PMID:24074952; 8 more
- csi1: csi1delta(461-480) (partial_amino_acid_deletion, Not assayed or wild type, Other) PMID:25057016; csi1-I463N,P464N (amino_acid_mutation, Not assayed or wild type, Other) PMID:25057016; csi1-I463N,P464N (amino_acid_mutation, Not assayed or wild type, microscopy) PMID:25057016; 1 more
- ctp1: ctp1-5A (amino_acid_mutation, Not assayed or wild type, Co-immunoprecipitation experiment) PMID:33836577
- cuf1: cuf1-NESmut2 (amino_acid_mutation, Not assayed or wild type, Other) PMID:17384198
- cut12 (protein Cut12): cut12-G71V,F87L (amino_acid_mutation, Not assayed or wild type, Co-immunoprecipitation experiment) PMID:23333317; cut12-PDSA (amino_acid_mutation, Not assayed or wild type, Co-immunoprecipitation experiment) PMID:23333317
- cut2: cut2-364 (partial_amino_acid_deletion, Not assayed or wild type, Other) PMID:9635190
- cut23: cut23(1-439) (partial_amino_acid_deletion, Not assayed or wild type, reporter gene assay) PMID:11777938
- dcp2: dcp2-F19A (amino_acid_mutation, Not assayed or wild type, gel electrophoresis) PMID:16341225
- dcr1: dcr1delta (deletion, Other) PMID:15607976; dcr1delta (deletion, Co-immunoprecipitation experiment) PMID:15607976; dcr1delta (deletion, Co-immunoprecipitation experiment) PMID:22895252
- dfp1: him1-Del12 (partial_amino_acid_deletion, Not assayed or wild type, Western blot assay) PMID:11402029; him1-Del2 (partial_amino_acid_deletion, Not assayed or wild type, Western blot assay) PMID:11402029; dfp1(488-524) (partial_amino_acid_deletion, Not assayed or wild type, Western blot assay) PMID:11402029; 1 more
- dhp1: dhp1-(1-850) (partial_amino_acid_deletion, Not assayed or wild type, Other) PMID:19194460
- dis2: dis2-F256A (amino_acid_mutation, Not assayed or wild type, reporter gene assay) PMID:33711009; dis2-I168A (amino_acid_mutation, Not assayed or wild type, reporter gene assay) PMID:33711009; dis2-F292A (amino_acid_mutation, Not assayed or wild type, reporter gene assay) PMID:33711009
- dma1: dma1-R64A (amino_acid_mutation, Not assayed or wild type, Other) PMID:36138017; dma1-R64A (amino_acid_mutation, Not assayed or wild type, Western blot assay) PMID:22809626; dma1-V245A (amino_acid_mutation, Not assayed or wild type, Other) PMID:22669973; 6 more
- dna2 (DNA replication endonuclease-helicase Dna2): dna2-L1097S (amino_acid_mutation, Not assayed or wild type, Western blot assay) PMID:27729451
- dpb3: dpb3-6A (amino_acid_mutation, Not assayed or wild type, Western blot assay) PMID:29109278
- drc1: drc1-CD5A (amino_acid_mutation, Not assayed or wild type, reporter gene assay) PMID:11937031
- dsh1: dsh1delta (deletion, Co-immunoprecipitation experiment) PMID:22895252
- dss1: rpn15-UBS-I&II (amino_acid_mutation, Not assayed or wild type, Co-immunoprecipitation experiment) PMID:25306921
- eaf1: eaf1(1-105) (partial_amino_acid_deletion, Not assayed or wild type, cell growth assay) PMID:29032152; eaf1(106-251) (partial_amino_acid_deletion, Not assayed or wild type, cell growth assay) PMID:29032152; eaf1(158-251) (partial_amino_acid_deletion, Not assayed or wild type, cell growth assay) PMID:29032152; 1 more
- ell1: ell1-354-465 (partial_amino_acid_deletion, Not assayed or wild type, Other) PMID:29043956; ell1-354-533 (partial_amino_acid_deletion, Not assayed or wild type, Other) PMID:29043956; ell1-466-533 (partial_amino_acid_deletion, Not assayed or wild type, Other) PMID:29043956
- epe1: epe1(1-486) (partial_amino_acid_deletion, Not assayed or wild type, reporter gene assay) PMID:31206516
- epr1: epr1-AIM (amino_acid_mutation, Overexpression, Western blot assay) PMID:32735772; epr1-N339 (partial_amino_acid_deletion, Not assayed or wild type, Co-immunoprecipitation experiment) PMID:32735772; epr1-C-AIM (amino_acid_deletion_and_mutation, Not assayed or wild type, Co-immunoprecipitation experiment) PMID:32735772; 1 more
- erf1: erf1-deltaN1deltaC1 (partial_amino_acid_deletion, Not assayed or wild type, Co-immunoprecipitation experiment) PMID:9701287; erf1-deltaN5 (partial_amino_acid_deletion, Not assayed or wild type, Co-immunoprecipitation experiment) PMID:9701287
- erh1: erh1-I11R,L13R (amino_acid_mutation, Not assayed or wild type, Chromatography) PMID:31974447
- fep1: fep1-LI->A (amino_acid_mutation, Not assayed or wild type, Other) PMID:15866870
- fic1: fic1-P257A (amino_acid_mutation, Not assayed or wild type, Co-immunoprecipitation experiment) PMID:23093943
- for3 (formin For3): for3-C (partial_amino_acid_deletion, Not assayed or wild type, reporter gene assay) PMID:15809031; for3-C (partial_amino_acid_deletion, Not assayed or wild type, Western blot assay) PMID:15809031; for3-1-400 (partial_amino_acid_deletion, Not assayed or wild type, reporter gene assay) PMID:15809031
- gad8: gad8-(1-187) (partial_amino_acid_deletion, Not assayed or wild type, Co-immunoprecipitation experiment) PMID:28264193
- gpl1 (Gpl1-Gih35-Wdr83 complex RNA-binding subunit): gpl1(C)259-534 (partial_amino_acid_deletion, Not assayed or wild type, reporter gene assay) PMID:36361590; gpl1(M)111-259 (partial_amino_acid_deletion, Not assayed or wild type, reporter gene assay) PMID:36361590; gpl1(N)1-110 (partial_amino_acid_deletion, Not assayed or wild type, reporter gene assay) PMID:36361590
- hba1: hba1delta (deletion, Co-immunoprecipitation experiment) PMID:22344694
- hfl1: hfl1delta386-409 (partial_amino_acid_deletion, Not assayed or wild type, Western blot assay) PMID:30451685; hfl1-1-269 (partial_amino_acid_deletion, Not assayed or wild type, Western blot assay) PMID:30451685; hfl1-1-385 (partial_amino_acid_deletion, Not assayed or wild type, Western blot assay) PMID:30451685; 1 more
- hhp1: hhp1-R261E (amino_acid_mutation, Not assayed or wild type, reporter gene assay) PMID:29742018; hhp1-R272E,K273E (amino_acid_mutation, Not assayed or wild type, reporter gene assay) PMID:29742018
- hob1: hob1-275-414 (partial_amino_acid_deletion, Not assayed or wild type, reporter gene assay) PMID:15615784; hob1-1-281 (partial_amino_acid_deletion, Not assayed or wild type, Western blot assay) PMID:15615784; hob1-275-466 (partial_amino_acid_deletion, Not assayed or wild type, reporter gene assay) PMID:15615784; 1 more
- hus5: ubc9-H20D (amino_acid_mutation, Not assayed or wild type, Co-immunoprecipitation experiment) PMID:21444718
- hva22: yep1(79-166) (partial_amino_acid_deletion, Not assayed or wild type, Western blot assay) PMID:37939137; yep1(35-166) (partial_amino_acid_deletion, Not assayed or wild type, Western blot assay) PMID:37939137; yep1delta(98-113) (partial_amino_acid_deletion, Not assayed or wild type, Western blot assay) PMID:37939137; 1 more
- iml1: iml1delta (deletion, Co-immunoprecipitation experiment) PMID:33534698
- imp2: imp2-deltaSH3 (unknown, Not assayed or wild type, Co-immunoprecipitation experiment) PMID:19139265
- ipk1: ipk1delta (deletion, Co-immunoprecipitation experiment) PMID:32047038
- jnm1: jnm1delta (deletion, microscopy) PMID:25736293
- kin1: kin1(1-510) (partial_amino_acid_deletion, Not assayed or wild type, Other) PMID:29249658
- klp2: klp2-SxDD1+2 (unknown, Not assayed or wild type, Co-immunoprecipitation experiment) PMID:23087209
- klp5: klp5(PP1mut) (amino_acid_mutation, Not assayed or wild type, Western blot assay) PMID:21664573
- klp6: klp6(PP1mut) (amino_acid_mutation, Not assayed or wild type, Western blot assay) PMID:21664573
- klp9 (kinesin-6 family microtubule motor protein Klp9): klp9-delta38C (partial_amino_acid_deletion, Not assayed or wild type, microscopy) PMID:28178520
- ksg1: ksg1delta409-592 (partial_amino_acid_deletion, Not assayed or wild type, reporter gene assay) PMID:14625898
- lem2: lem2-LuC (partial_amino_acid_deletion, Not assayed or wild type, Co-immunoprecipitation experiment) PMID:29292846
- lsb1: csh3deltaN (partial_amino_acid_deletion, Not assayed or wild type, Western blot assay) PMID:26542710
- lsk1: lsk1-K306R (amino_acid_mutation, Not assayed or wild type, microscopy) PMID:17502918
- mad1: mad1-KAKA (amino_acid_mutation, Not assayed or wild type, reporter gene assay) PMID:26258632; mad1-RL/AG (amino_acid_mutation, Not assayed or wild type, Co-immunoprecipitation experiment) PMID:24161933; mad1delta18-27 (partial_amino_acid_deletion, Not assayed or wild type, reporter gene assay) PMID:26258632
- mad3: mad3-KEN1-AAA (amino_acid_mutation, Not assayed or wild type, Co-immunoprecipitation experiment) PMID:28366743; mad3-KEN1-AAA (amino_acid_mutation, Not assayed or wild type, Co-immunoprecipitation experiment) PMID:26882497; mad3delta (deletion, Co-immunoprecipitation experiment) PMID:28366743; 2 more
- mal3: mal3deltaC (partial_amino_acid_deletion, Not assayed or wild type, reporter gene assay) PMID:11102508; mal3(1-143) (partial_amino_acid_deletion, Not assayed or wild type, reporter gene assay) PMID:30973898
- map2: map2-P-factordeltaLeu (partial_amino_acid_deletion, Not assayed or wild type, microscopy) PMID:22500108
- mcl1: mcl1delta (deletion, Other) PMID:38285941
- mcm2: cdc19-M3 (amino_acid_mutation, Knockdown, Co-immunoprecipitation experiment) PMID:9658174; cdc19-M5 (amino_acid_mutation, Knockdown, Co-immunoprecipitation experiment) PMID:9658174; cdc19-M2 (amino_acid_mutation, Knockdown, Co-immunoprecipitation experiment) PMID:9658174; 11 more
- mcm4: cdc21-M68 (unknown, Not assayed or wild type, Co-immunoprecipitation experiment) PMID:9658174
- mcm6: mcm6-S1 (amino_acid_mutation, Not assayed or wild type, Co-immunoprecipitation experiment) PMID:21971174
- mcs4: mcs4delta (deletion, Co-immunoprecipitation experiment) PMID:23389634
- mdb1: mdb1-(105-624) (partial_amino_acid_deletion, Not assayed or wild type, Co-immunoprecipitation experiment) PMID:26160178; mdb1-K434M (amino_acid_mutation, Not assayed or wild type, Co-immunoprecipitation experiment) PMID:24806815; mdb1-S392A (amino_acid_mutation, Not assayed or wild type, Co-immunoprecipitation experiment) PMID:24806815
- mde4: mde4-12A (amino_acid_mutation, Not assayed or wild type, Co-immunoprecipitation experiment) PMID:19523829
- mei2: mei2-SATA (amino_acid_mutation, Not assayed or wild type, reporter gene assay) PMID:11818066; mei2-SATA (amino_acid_mutation, Not assayed or wild type, Western blot assay) PMID:11818066; mei2-TA (amino_acid_mutation, Not assayed or wild type, reporter gene assay) PMID:11818066; 1 more
- mes1: mes1-DK (unknown, Not assayed or wild type, Western blot assay) PMID:21389117; mes1-Dm (unknown, Not assayed or wild type, Western blot assay) PMID:18331722
- mis16: mis16delta1-32 (partial_amino_acid_deletion, Not assayed or wild type, Co-immunoprecipitation experiment) PMID:29804820; mis16-C2 (partial_amino_acid_deletion, Not assayed or wild type, Co-immunoprecipitation experiment) PMID:31371524; mis16delta1-33 (partial_amino_acid_deletion, Not assayed or wild type, Co-immunoprecipitation experiment) PMID:29804820
- mis18: mis18-V22E (amino_acid_mutation, Not assayed or wild type, Other) PMID:26921242; mis18-Y114E (amino_acid_mutation, Not assayed or wild type, Other) PMID:26921242; mis18-Y114A (amino_acid_mutation, Not assayed or wild type, Other) PMID:26921242; 1 more
- mis19: mis19-44-C (partial_amino_acid_deletion, Not assayed or wild type, Co-immunoprecipitation experiment) PMID:31371524; mis19-V101S,F102S,R105A (amino_acid_mutation, Not assayed or wild type, Co-immunoprecipitation experiment) PMID:31371524
- mmi1: mmi1-deltaSID (unknown, Not assayed or wild type, Other) PMID:29424342
- moe1: moe1deltaN269 (partial_amino_acid_deletion, Not assayed or wild type, reporter gene assay) PMID:11102508
- mrc1: mrc1-TQ (amino_acid_mutation, Not assayed or wild type, Western blot assay) PMID:16618806; mrc1-1-156,245-1019 (partial_amino_acid_deletion, Not assayed or wild type, Western blot assay) PMID:19422421; mrc1-1-375,536-1019 (partial_amino_acid_deletion, Not assayed or wild type, Western blot assay) PMID:19422421; 4 more
- mre11: mre11-L154D (amino_acid_mutation, Not assayed or wild type, reporter gene assay) PMID:18854158; mre11delta (deletion, Western blot assay) PMID:29851556; mre11-D25A (amino_acid_mutation, Knockdown, Western blot assay) PMID:19211838; 7 more
- mrh5 (RNA helicase): mrh5-E262A (amino_acid_mutation, Not assayed or wild type, Co-immunoprecipitation experiment) PMID:38499152; mrh5-D261A (amino_acid_mutation, Not assayed or wild type, Co-immunoprecipitation experiment) PMID:38499152
- mto1: mto1-334 (partial_amino_acid_deletion, Not assayed or wild type, Co-immunoprecipitation experiment) PMID:19001497; mto1-9A1 (amino_acid_mutation, Not assayed or wild type, Co-immunoprecipitation experiment) PMID:19001497; mto1(1-285) (partial_amino_acid_deletion, Not assayed or wild type, Co-immunoprecipitation experiment) PMID:19001497
- mts4: mts4-Cdelta3 (partial_amino_acid_deletion, Not assayed or wild type, Western blot assay) PMID:12615927; mts4-Ndelta2 (partial_amino_acid_deletion, Not assayed or wild type, Western blot assay) PMID:12615927
- mug165: mug165delta (deletion, Co-immunoprecipitation experiment) PMID:25002536
- mug5: mug5delta (deletion, microscopy) PMID:25736293
- myh1: myh1-E262Q (amino_acid_mutation, Not assayed or wild type, Co-immunoprecipitation experiment) PMID:24559510; myh1-F444A (amino_acid_mutation, Not assayed or wild type, Western blot assay) PMID:11805113; myh1-294-461 (partial_amino_acid_deletion, Not assayed or wild type, Co-immunoprecipitation experiment) PMID:24559510; 1 more
- myo1: myo1delta (deletion, Co-immunoprecipitation experiment) PMID:37531259
- myo2: myo2-R770A (amino_acid_mutation, Not assayed or wild type, Western blot assay) PMID:10022828; myo2-deltaIQ (partial_amino_acid_deletion, Not assayed or wild type, reporter gene assay) PMID:10769212; myo2deltaIQ2 (partial_amino_acid_deletion, Not assayed or wild type, Western blot assay) PMID:11056543; 2 more
- myo51: myo51-(1-900) (partial_amino_acid_deletion, Not assayed or wild type, Co-immunoprecipitation experiment) PMID:24798735
- naa15: naa15-F449A (amino_acid_mutation, Not assayed or wild type, Other) PMID:23912279; naa15-R448A (amino_acid_mutation, Not assayed or wild type, Other) PMID:23912279
- nak1: nak1-1-562 (partial_amino_acid_deletion, Not assayed or wild type, Western blot assay) PMID:15615784; nak1-5E (amino_acid_mutation, Not assayed or wild type, reporter gene assay) PMID:23394829; nak1-242-562 (partial_amino_acid_deletion, Not assayed or wild type, reporter gene assay) PMID:15615784
- nbr1: nbr1delta (deletion, Co-immunoprecipitation experiment) PMID:26365378
- nbs1: nbs1-K522A (amino_acid_mutation, Not assayed or wild type, reporter gene assay) PMID:15964794; nbs1-10 (amino_acid_mutation, Not assayed or wild type, Western blot assay) PMID:15964794; nbs1-RKAA (amino_acid_mutation, Not assayed or wild type, Western blot assay) PMID:19804755; 3 more
- ned1: ned1-G80R (amino_acid_mutation, Not assayed or wild type, reporter gene assay) PMID:12376568
- ngl1: ngl1deltaH1 (partial_amino_acid_deletion, Not assayed or wild type, Enzyme assay data) PMID:18279662
- npr2: npr2delta (deletion, Co-immunoprecipitation experiment) PMID:33534698
- npr3: npr3delta (deletion, Co-immunoprecipitation experiment) PMID:33534698
- nro1: nro1delta (deletion, Co-immunoprecipitation experiment) PMID:29083304; nro1-P6D (amino_acid_mutation, Not assayed or wild type, Co-immunoprecipitation experiment) PMID:29083304; nro1-G8D (amino_acid_mutation, Not assayed or wild type, Co-immunoprecipitation experiment) PMID:29083304; 3 more
- nse1: nse1-R188E (amino_acid_mutation, Not assayed or wild type, Co-immunoprecipitation experiment) PMID:35011726
- nse3: nse3-L265A (amino_acid_mutation, Not assayed or wild type, reporter gene assay) PMID:21364888; nse3-R99A (amino_acid_mutation, Not assayed or wild type, reporter gene assay) PMID:21364888; nse3-F147A (amino_acid_mutation, Not assayed or wild type, reporter gene assay) PMID:21364888; 39 more
- nse4: nse4-Nt (partial_amino_acid_deletion, Not assayed or wild type, western blot used in manual assertion) PMID:21364888; nse4-Nt (partial_amino_acid_deletion, Not assayed or wild type, Co-immunoprecipitation experiment) PMID:17005570
- nup120: nup120-D417A,E420A (amino_acid_mutation, Not assayed or wild type, Other) PMID:22955883
- nup37 (nucleoporin): nup37-R210S (amino_acid_mutation, Not assayed or wild type, Other) PMID:22955883
- ofd1: ofd1-H142A,D144A (amino_acid_mutation, Not assayed or wild type, Co-immunoprecipitation experiment) PMID:29083304

Identifier: FYPO:0000705
Synonyms: abolished protein binding; protein binding abolished
Parent terms: is a abnormal protein-protein interaction
Child terms with annotated genes: abolished ribosome binding (2); abolished protein-protein interaction during cellular response to rapamycin (2); abolished U1 snRNP binding (1); abolished U2 snRNP binding (1); abolished nucleosome binding (2); abolished MCM complex binding (1); abolished CCR4-NOT complex binding (1); abolished MTREC complex binding (1); abolished actin filament binding (3); abolished tubulin heterodimer binding (1); abolished nuclear MIS12/MIND complex binding (1)
